# phosphoanandamide dephosphorylation

Organism: Homo sapiens
Source: Gene Ontology annotations
Aspect: biological process
Evidence codes: ISS sequence or structural similarity

The process of removing one or more phosphate groups from a phosphorylated anandamide.

Genes annotated directly (1):
- PTPN22 (protein tyrosine phosphatase non-receptor type 22): involved in, ISS

Identifier: GO:0035644
Parent terms: is a dephosphorylation
